# collagen type V trimer (GO:0005588)

Organism: Homo sapiens
Source: miEAA, GO Annotations indirect mature

microRNAs (47):
- hsa-miR-1233-5p
- hsa-miR-1236-3p
- hsa-miR-125a-3p
- hsa-miR-1273h-5p
- hsa-miR-143-3p
- hsa-miR-145-5p
- hsa-miR-149-3p
- hsa-miR-204-5p
- hsa-miR-20b-3p
- hsa-miR-21-5p
- hsa-miR-2114-5p
- hsa-miR-222-3p
- hsa-miR-2276-5p
- hsa-miR-26b-5p
- hsa-miR-29a-3p
- hsa-miR-29b-1-5p
- hsa-miR-29b-3p
- hsa-miR-29c-3p
- hsa-miR-30b-3p
- hsa-miR-3137
- hsa-miR-323a-5p
- hsa-miR-3689a-3p
- hsa-miR-3689b-3p
- hsa-miR-3689c
- hsa-miR-3934-5p
- hsa-miR-4434
- hsa-miR-4516
- hsa-miR-4728-5p
- hsa-miR-543
- hsa-miR-5703
- hsa-miR-642a-5p
- hsa-miR-6760-5p
- hsa-miR-6778-5p
- hsa-miR-6779-5p
- hsa-miR-6780a-5p
- hsa-miR-6785-5p
- hsa-miR-6799-5p
- hsa-miR-6825-5p
- hsa-miR-6878-5p
- hsa-miR-6883-5p
- hsa-miR-6892-3p
- hsa-miR-7106-5p
- hsa-miR-744-5p
- hsa-miR-764
- hsa-miR-767-5p
- hsa-miR-877-3p
- hsa-miR-9500
